Organism: Homo sapiens
Source: Harmonizome dataset HMDB Metabolites of Enzymes
Set type: metabolite
Association: protein-metabolite associations by manual literature curation
Measurement: association by literature curation

Genes (34):
PNLIPRP2, PNPLA4, MGLL, DGAT1, SLC27A1, LIPF, CETP, MOGAT2, CPT1A, CPT1B, PNLIP, APOA4, LIPG, APOA5, CPT2, LIPE, LPL, CES1, APOC3, PNLIPRP1, MTTP, APOE, MOGAT3, APOA1, PNPLA3,
CD36, DGAT2, CEL, LIPA, PLB1, APOB, P4HB, MOGAT1, LIPC

Gene set: TG(20:1(11Z)/18:3(6Z,9Z,12Z)/18:3(9Z,12Z,15Z))
Link: http://www.hmdb.ca/metabolites/HMDB50616
